Organism: Homo sapiens
Source: DrugCentral

Targets (16):
- GABRA1 (gamma-aminobutyric acid type A receptor subunit alpha1): positive allosteric modulator; mechanism of action; ion channel
- GABRA2 (gamma-aminobutyric acid type A receptor subunit alpha2): positive allosteric modulator; mechanism of action; ion channel
- GABRA3 (gamma-aminobutyric acid type A receptor subunit alpha3): positive allosteric modulator; mechanism of action; ion channel
- GABRA4 (gamma-aminobutyric acid type A receptor subunit alpha4): positive allosteric modulator; mechanism of action; ion channel
- GABRA5 (gamma-aminobutyric acid type A receptor subunit alpha5): positive allosteric modulator; mechanism of action; ion channel
- GABRA6 (gamma-aminobutyric acid type A receptor subunit alpha6): positive allosteric modulator; mechanism of action; ion channel
- GABRB1 (gamma-aminobutyric acid type A receptor subunit beta1): positive allosteric modulator; mechanism of action; ion channel
- GABRB2 (gamma-aminobutyric acid type A receptor subunit beta2): positive allosteric modulator; mechanism of action; ion channel
- GABRB3 (gamma-aminobutyric acid type A receptor subunit beta3): positive allosteric modulator; mechanism of action; ion channel
- GABRD (gamma-aminobutyric acid type A receptor subunit delta): positive allosteric modulator; mechanism of action; ion channel
- GABRE (gamma-aminobutyric acid type A receptor subunit epsilon): positive allosteric modulator; mechanism of action; ion channel
- GABRG1 (gamma-aminobutyric acid type A receptor subunit gamma1): positive allosteric modulator; mechanism of action; ion channel
- GABRG2 (gamma-aminobutyric acid type A receptor subunit gamma2): positive allosteric modulator; mechanism of action; ion channel
- GABRG3 (gamma-aminobutyric acid type A receptor subunit gamma3): positive allosteric modulator; mechanism of action; ion channel
- GABRP (gamma-aminobutyric acid type A receptor subunit pi): positive allosteric modulator; mechanism of action; ion channel
- GABRQ (gamma-aminobutyric acid type A receptor subunit theta): positive allosteric modulator; mechanism of action; ion channel

Compound: halazepam
